Organism: Homo sapiens
Source: miEAA, GO Annotations indirect mature

microRNAs (9):
hsa-miR-484 hsa-miR-191-5p hsa-miR-455-3p hsa-miR-215-5p hsa-miR-192-5p hsa-miR-155-5p hsa-miR-26b-5p hsa-let-7b-5p hsa-miR-374a-5p

microRNA set: amylo-alpha-1,6-glucosidase activity (GO:0004135)
